microRNA set: GO2000311 regulation of alpha amino 3 hydroxy 5 methyl 4 isoxazole propionate selective glutamate receptor activity
Species: Mus musculus
Database: miEAA, miRWalk GO mature

microRNAs (12):
mmu-miR-124-3p, mmu-miR-136-5p, mmu-miR-149-5p, mmu-miR-190a-5p, mmu-miR-19b-3p, mmu-miR-223-3p, mmu-miR-30e-5p, mmu-miR-324-3p, mmu-miR-340-5p, mmu-miR-541-5p, mmu-miR-758-3p, mmu-miR-7b-5p
